Set: Central nervous system lymphoma primary
Species: Homo sapiens
Database: Enrichr library Rare Diseases AutoRIF ARCHS4 Predictions
Set type: genes associated with a disease
Resource: https://amp.pharm.mssm.edu/geneshot/

Genes (200):
ADAM8, ADCY7, ADORA2A, ADPRH, AKNA, AMPD3, ANAPC2, ANXA11, AP5B1, ARAP1, ARHGAP27, ARHGAP30, ARHGAP4, ARHGAP45, ARHGEF1, ARHGEF2, ARID5A, ARRB2, ATP2A3, BCL3, CARMIL2, CCDC88B, CCR5, CD37, CD4,
CD40, CD53, CH507-9B2.1, CHMP4B, CHST11, CMTR1, CORO1A, CORO7, CRTC2, CSK, CTSH, CTSZ, CYBA, CYTH1, CYTH4, DENND1C, DENND4B, DHX58, DNM2, DOCK2, EFHD2, EHBP1L1, EHD1, ELF4, ELL,
EML3, FAM53B, FBRS, FCGR2B, FCGRT, FERMT3, FMNL1, FMNL3, FURIN, GAK, GBP2, GMIP, GNAI2, GPR132, GPSM3, GRAMD1A, GRK2, GRK6, GRN, HCK, HCLS1, HELZ2, HLA-A, HLA-B, HLA-DRB1,
HLA-E, ICAM1, IKZF1, IL10RA, IL4R, IRF1, IRF5, IRF9, ISY1-RAB43, ITGAX, KDM2A, KHNYN, KLF13, LAPTM5, LCP1, LCP2, LGALS9, LILRB1, LILRB2, LITAF, LSP1, LYN, MAN2B1, MAPKAPK2, MBD2,
MGAT1, MLLT6, MOB3A, MSC, MX2, MYO1G, MYO9B, NADK, NBEAL2, NCF1, NCF1C, NCF2, NCKAP1L, NFKB1, NFKB2, NFKBIE, NINJ1, NLRC5, NOD2, OAS2, OGFR, OSCAR, PARP10, PARP12, PFKFB3,
PIK3AP1, PIK3CD, PIK3R5, PILRA, PIM3, PLCB2, PLEKHM2, PLEKHO1, PLEKHO2, PPM1M, PPP1R18, PPP6R1, PRKCD, PSD4, PTK2B, PTPN1, PTPN6, RAB35, RAPGEF1, RASAL3, RASSF5, RELB, REXO1, RFTN1, RHOG,
RIN3, RNF19B, RPS6KA1, RUNX3, SASH3, SBNO2, SEPTIN9, SH3BP1, SIPA1, SLC15A3, SMAP2, SOCS1, SPI1, SQOR, STAT5A, STAT6, STK40, STX11, STXBP2, SUN2, SUSD6, TAP1, TBC1D2B, TCIRG1, TEP1,
TFEB, TGFB1, THEMIS2, TICAM1, TMC6, TMEM127, TNFAIP2, TNFRSF14, TNFRSF1B, TNIP1, TRAF1, TRAPPC10, TRIM25, TYK2, TYMP, UBALD2, UNC93B1, USF2, VASP, VAV1, WAS, WDFY4, WDR81, WIPF1, ZC3H12A
